Relations of Homo sapiens UBXN8 in MSigDB transcription factor motif sets, through Pathway Commons

UBXN8 has its expression controlled by LEF1.